phenylalanine-tRNA ligase activity
Candidozyma auris, Gene Ontology annotations

Catalysis of the reaction: ATP + L-phenylalanine + tRNA(Phe) = AMP + diphosphate + L-phenylalanyl-tRNA(Phe).

Identifier: GO:0004826
Synonyms: phenylalanyl-tRNA synthetase activity
Parent terms: is a aminoacyl-tRNA ligase activity
Aspect: molecular function
Evidence codes: IEA electronic annotation

Genes annotated directly (3):
- CJI97_000994: enables, IEA
- CJI97_001430: enables, IEA
- CJI97_003405: enables, IEA
